Organism: Homo sapiens
Source: Harmonizome dataset COMPARTMENTS Text-mining Protein Localization Evidence Scores
Set type: cellular component
Association: protein-cellular component associations from automated text-mining of biomedical literature
Measurement: association by text-mining

Genes (403):
MANBA, MAN2C1, ACADS, DNTTIP2, POLG, TMX1, CDC50A, CEBPD, PLA2G1B, AK6, SERPINB1, GALP, ALPL, CALM3, CALM1, CALM2, ANKH, ALPG, ALPP, SRPX2, SERPINB6, SERPINA4, CD226, ANXA11, IFNA2,
MINK1, MED28, REM1, GSAP, SETD7, BRD3, CHD7, FCF1, AGL, SLC20A2, MIR17, MRPL58, SERPINB3, TGFB1, GH2, CDR2, POU2F3, CDR1, LAP3, VDR, LRBA, DNAH8, IGHV3-30, MAP2K3, ENTPD2,
PHF12, CSN1S1, RCC1, DHFR, LEMD3, ANXA2, CELSR3, MIR21, HTRA1, MMP3, PNMA2, HEXB, AHSG, MGAM, DIS3, EXOSC2, MFGE8, CD63, EXOSC4, CD9, CD81, EXOSC5, EXOSC8, SKIC2, DIS3L2,
EXOSC3, TSG101, ZC3HAV1, DIS3L, STEAP3, XRN1, ZCCHC7, SMPD3, KHSRP, PNPT1, CD4, AGO2, HSPA4, HLA-B, EXOSC10, PARN, KLRK1, SKIC8, RAB27B, TENT4A, CD86, EXOSC9, MIR210, SKIC3, MIR223,
DDX19B, AQP2, CD80, RAB27A, FASLG, TSPAN8, TFRC, CD24, MIR192, RBM7, FN1, LRRC24, CHGA, CHMP4C, FLOT1, ICAM1, ADAM10, XRN2, RAN, GH1, ADSL, SAA1, LSM1, RHBDD1, CNOT10,
SCG2, PRNP, MICA, DCPS, TENT4B, NRDC, MIR221, C1D, TXNDC16, CD40, TPI1, ULBP1, L1CAM, PTMS, CDH17, CASP7, MIR22, MIR222, GTPBP1, GPRC5B, TIMD4, MIR19A, EFNA3, FOXP3, MTREX,
RNASEH2A, MPHOSPH6, JAK3, PROM1, TMPRSS2, LOC102724852, MYOC, MIR100, PABPN1, DCP2, CD82, DPP4, MYD88, FLOT2, TNFRSF1A, GLIPR1L1, ZCCHC8, TSPAN3, TBC1D10A, MIR203A, HSPA8, MIR146A, LGALS9, DDX60, DICER1,
HEPACAM, VPS4B, UMOD, NDFIP1, SNRNP200, CSDE1, MIR214, SSU72, NPHS2, EDIL3, ZC3H18, MIR145, MUC13, IGSF8, CARHSP1, BAG6, ADAM17, LGALS3BP, HSPD1, EGFR, TNF, TLR3, GZMB, PABPC1, LAMP2,
SETX, ARRDC1, PCF11, MUC16, MICB, ZNF185, MIR130B, SDCBP, TLR7, PDCD6IP, CD40LG, ANXA5, ISG20L2, RAB5B, CD276, LGALS3, LGALS13, LAMP1, MIR197, AKT1, VASN, TNIK, WNT5A, KLK3, TPBG,
ELAVL1, P2RX7, AQP11, NLRP8, CAV1, PRKAB1, ZNF512, SLC12A1, CST3, ARMC10, TLR4, TUG1, HSP90AA1, OSTC, UTP3, PTEN, MIR26B, AICDA, TMX2, CD59, PRSS8, TBX1, MIR98, ERBB2, MME,
CSF2, CIITA, ZC3H14, VPS4A, TLR2, ZFP36, PDXK, EPCAM, GABRA3, HLA-DMA, SNX25, LGI3, CD44, FADS3, TP53, NIP7, WNT3A, GLIPR2, TSPO, URM1, VRK1, NAB2, TRMT61A, MYRIP, ADI1,
CD69, FOLH1, STAT3, AQP6, QTRT1, HLA-G, HSPA9, LYPD3, GIP, TNRC6B, PODXL, HSP90B1, ZNF692, MIRLET7D, EXPH5, VTA1, CD19, HLA-DRB1, CARD17P, CYP17A1, DDX42, CD5L, MUC1, SLBP, MORF4,
SNX31, SUPT5H, CANX, DGKA, NEDD4, ATP13A2, GRHL3, CD37, RPP14, HLA-A, PPP1R15B, F3, NLRP3, MIR133B, VEGFA, UTP20, AKT3, CXCL12, DHX30, TNFSF10, CD34, TLR8, PRF1, PKHD1, SF3B3,
MIR27B, ITGAM, USB1, ITGA3, RBMXL1, ERVW-1, S100A9, MAPK4, AQP1, CNOT6, KIF11, AREG, IFI16, AHRR, MIR183, DKK4, SGMS2, LSM7, RASA3, CXCL11, IFNA17, IDE, CD83, STC2, GCOM1,
PGK1, PDCD4, ULBP3, AQP7, ERI1, MIR107, DHX36, APP, LILRB2, UACA, MIB2, CD247, DENND1A, DNAH9, DNAAF10, NXF1, F8, DLL4, GFM2, IK, SLC22A8, MMP1, WNT11, IFIT3, RBMX,
SESN1, UPF1, RAI1, SEMA4A, LCN2, ITSN2, DAB2IP, ANXA1, NRAS, SLC5A4, SNAPIN, TET3, RNASE1, TNNT1, DEK, ANGPTL7, ERVFRD-1, HRAS, EFNA4, LTV1, ERAP1, CASP3, GOLPH3, RAP2A, NCAM1,
BIRC5, HLA-C, BACE1

Set: extracellular organelle
Organized structure of distinctive morphology and function, occurring outside the cell. Includes, for example, extracellular membrane vesicles (EMVs) and the cellulosomes of anaerobic bacteria and fungi. (Gene Ontology, GO_0043230)
